Organism: Macaca mulatta
Source: Gene Ontology annotations
Aspect: molecular function
Evidence codes: IBA biological aspect of ancestor; IEA electronic annotation

Genes annotated directly (1):
- ITPK1 (inositol-tetrakisphosphate 1-kinase): enables, IEA; IBA

GO term: inositol-1,3,4-trisphosphate 6-kinase activity
Catalysis of the reaction: 1D-myo-inositol 1,3,4-trisphosphate + ATP = 1D-myo-inositol 1,3,4,6-tetrakisphosphate + ADP + H+.
Identifier: GO:0052725
Synonyms: inositol 1,3,4-trisphosphate 6-kinase activity
Parent terms: is a inositol trisphosphate kinase activity
